Organism: Homo sapiens
Source: Harmonizome
Disease- or phenotype-causing gene mutations for heritable human diseases or phenotypes curated from biomedical publications

GTF2H5 (trichothiodystrophy, complementation group a)
ELP1 (dysautonomia, familial)
FCGR2A ({malaria, severe, susceptibility to})
KLK1 ([kallikrein, decreased urinary activity of])
TPM2 (arthrogryposis multiplex congenita, distal, type 1)
CAVIN1 (lipodystrophy, congenital generalized, type 4)
OPHN1 (mental retardation, x-linked, with cerebellar hypoplasia and distinctive facial appearance)
DUP1Q21 (chromosome 1q21.1 duplication syndrome)
ZFYVE27 (spastic paraplegia 33, autosomal dominant)
PLAGL1 ({diabetes mellitus, transient neonatal})
FTL (neurodegeneration with brain iron accumulation 3)
MDC1B (muscular dystrophy, congenital, 1b)
B3GALT6 (ehlers-danlos syndrome, progeroid type, 2; An Ehlers-Danlos syndrome that is characterized by aged appearance, developmental delay, short stature, craniofacial disproportion, generalized osteopenia, defective wound healing, hypermobile joints, hypotonic muscles, and loose but elastic skin and has_material_basis_in compound heterozygous mutation in the B3GALT6 gene. (Human Disease Ontology, DOID_0050802))
AMPD1 (myopathy due to myoadenylate deaminase deficiency)
SLC20A2 (basal ganglia calcification, idiopathic, 2)
MTRFR (combined oxidative phosphorylation deficiency 7)
MGR7 ({migraine with aura, susceptibility to, 7})
AITD1 ({autoimmune thyroid disease, susceptibility to, 1})
HMGCS2 (hmg-coa synthase-2 deficiency)
ATL1 (spastic paraplegia 3a, autosomal dominant)
CDKN2A (pancreatic cancer/melanoma syndrome)
MRT29 (mental retardation, autosomal recessive 29)
CILP ({lumbar disc disease, susceptibility to})
LNCR4 ({lung cancer susceptibility 4})
ARMC5 (acth-independent macronodular adrenal hyperplasia 2)
WAS (neutropenia, severe congenital, x-linked)
SCAR3 (spinocerebellar ataxia, autosomal recessive 3)
HCHGQ3 ([hematocrit/hemoglobin quantitative trait locus 3])
DDR2 (spondylometaepiphyseal dysplasia, short limb-hand type)
LMPH1B (lymphedema, hereditary, ib)

Collection: OMIM Gene-Disease Associations
